# SMAD1-18555785-MESC-mouse

Organism: Mus musculus (genes given as human orthologs)
Source: Harmonizome dataset ChEA Transcription Factor Binding Site Profiles
Set type: transcription factor binding site profile
Association: gene-transcription factor binding site profile associations from low-throughput or high-throughput transcription factor functional studies
Measurement: association by data aggregation

Genes (579):
RCC1, H4C9, REL, ZNF48, UBE2Z, TMEM154, SMAD6, LRRC34, SSR2, BCLAF1, WDR20, GALK1, HPCA, ROCK2, MBD3, TMEM270, GSX2, KRTAP13-2, PPIA, C10orf53, ACTRT3, B3GNT7, PAK4, ALKBH4, MRPL39,
CPSF4L, B3GNT2, ZFP57, ALDH1B1, GJA1, GLOD5, ADIPOQ, ANKRD35, TCP11L2, NOL3, MB, GLUD1, TRNAU1AP, SMIM8, LEMD1, UQCR11, LCAT, CTRL, SLC12A4, YARS1, HAP1, VWA3B, ZFP36L1, ARSA, ZFP37,
TRIM38, TAF5, ID3, MTMR12, GRHL3, PIGB, DIDO1, URI1, F13B, H2BC12, ZDHHC12, NECTIN2, H2BC3, INA, EIF4A2, CRMP1, LRRC52, QKI, BCAS2, SLC2A1, CCNT2, HNRNPAB, STMN1, CHD1, ACP7,
TNFSF12-TNFSF13, CGNL1, H2AC12, FBXO15, RPL41, PIAS3, MRPL47, ZNF638, POLR1F, MED23, NMS, FBLIM1, SLC9A9, TRH, TSC1, F2RL1, MTHFD1L, VPREB1, PHOX2B, CCDC102A, TBX3, PSMD12, RBM14, SLC25A45, IRF2BPL,
ANKFN1, FSCN1, INO80, MSANTD3, H2BC11, CHIC2, EPS8, KLF13, OTX2, ZNF296, PYCR1, IFITM5, PTCH1, DNAH14, PIGZ, MEOX1, PLEKHG4, H4C2, CD2BP2, MYL6B, APOC1, ULK1, NTMT1, H2BC17, IL6ST,
G3BP2, CIPC, EIF4A1, FUBP3, SLC17A9, CKAP4, KHDRBS1, ITGA9, MND1, RAB14, ADRB3, ETL4, NOTUM, RD3, PUS1, MREG, TUBB2A, LYRM1, SOCS3, APLN, ZBTB37, SLC17A2, SCN5A, ATP9A, IFITM1,
CD38, F2RL2, ADGRG5, H4C12, H2AC4, TMEM108, KIFC3, CENPL, RBSN, SPEN, NFKBIA, NTN1, H4C3, AP3S1, SPATS1, NDUFAF1, FHOD1, PTMA, NUDT4, TCEA1, KLC4, RBBP5, DDIT4, CFAP206, PTCRA,
GADD45G, MNAT1, IFITM2, RPGRIP1, ALG6, CDC25C, NONO, BTBD9, ASPSCR1, PON2, ARPP19, PLEKHG6, CHKA, XRCC1, DDC, WRAP53, TXLNG, C17orf67, UQCR10, FNBP1, WASF2, SLC41A3, NXPH3, LEP, H3C3,
HTR5A, CD300E, HSP90AA1, HOXB13, TEC, EFHD1, MAP1S, OR5AU1, LIFR, TPD52, SCHIP1, ATP1B1, ITPRID1, SULF2, CSNK1E, LRRC2, ZBED4, C16orf46, GET4, RAB6B, MCL1, DUS2, UTF1, TWF2, SHLD2,
CD68, JAM2, CERS6, SALL4, SPAG6, NKX6-1, POU4F2, PLSCR1, FAM3D, ENPP3, PPP1R11, DCUN1D3, SPC24, HSF4, OR2H2, BFSP2, ACTR2, ARHGEF2, INSM1, CDSN, SAT2, FGFR2, ANKRD34A, DNMT1, POU5F1,
FREM2, ZNF335, GID8, H2AC15, NR5A2, ZNF563, ADNP, PAWR, MAPK9, DGKE, GLYCTK, RBPJ, SLC39A14, PAQR8, ATP11B, BBS1, IFNAR2, ANKRD6, ZMIZ2, CMKLR2, ADGRE5, ECSCR, MMP20, ARL15, FGF17,
SOX2, TIGD2, MLLT6, KDM1A, ZFP1, MRPL51, PLPPR1, ZDHHC18, EFNB3, JARID2, RESF1, SGK1, CDKN1B, GMEB2, BARX2, DOCK7, PROM1, SAMD7, IMMP2L, RAB25, MYBL2, SLC25A4, DLC1, DAPK3, PML,
H3C1, MIP, ICAM5, TLNRD1, BAX, CRIPTO, SLC71A1, GTF3C5, RIC8B, GPA33, TXNL4A, VNN3P, ZNF780A, MTDH, TCF3, C2orf76, PHF21A, SLC25A5, KLF9, ADAMTS14, RPS6KC1, TUBA1A, ENDOG, UBA5, PDGFC,
MORC1, CLDN3, RAPGEF1, SYT9, RPL7L1, TRIM28, KLHDC3, USO1, ITPKA, UBXN2A, ZMAT5, DNA2, MYCN, CDC42EP3, UNK, FKBP10, TXNIP, GPR19, DRC5, NCOR1, ZNF771, TFAP2C, SPATA4, EPOP, LIME1,
EIF4EBP1, H4C4, FKBP4, AUNIP, MICAL1, FBXL8, SENP3, H1-2, PPM1F, THTPA, ITFG2, FBXO5, H1-3, GOT1L1, GTF2I, AEBP2, ENC1, ZBTB45, DSE, H1-1, EGR1, TP53, MMP9, ARHGEF18, GTF3C3,
CLDN4, H1-6, SRL, GNAS, HSP90AB1, ANP32A, ATG4C, PORCN, C9orf152, H2AC11, PHAF1, MRPL9, PITHD1, KLF2, STYXL2, AGTRAP, TMEM131, GRM4, FBXL9P, GCSH, HRH2, RMND5B, EP400, SLC25A16, HAS2,
MSH6, GLS2, MAFG, DENND5B, MS4A1, F2R, HS6ST1, LEF1, H1-5, ICAM1, S1PR2, TFCP2L1, SLC7A7, PRSS16, GAN, H3C11, CCDC87, TSPAN14, SPMIP9, CSRP1, NODAL, DMTN, ZNF667, CCDC124, CLCN6,
LRP10, ORC5, UNC13D, DNAH2, H3-3B, LEKR1, RHOF, RUVBL2, SLC20A1, ESYT1, ADAM23, TRIM47, E2F2, PEX6, PPP6C, TXNDC17, H4C8, SYNCRIP, BACH1, ACP6, ZIC3, GLI2, MCM3, CHEK2, ZNF740,
BTN2A2, TRMT13, PSMB10, ANKLE2, A3GALT2, CEL, TUBA1C, KIF5B, RNF166, TRIM71, PSEN1, RBMX, TOMM40, GEMIN7, SLAIN2, ELAVL4, KHDC3L, MEA1, LRRIQ4, COL14A1, FXYD6, PSMB3, KDM3B, TBC1D13, MAP4K4,
ICAM4, SHANK3, RCOR2, PTCH2, EEF2, TMEFF1, TMEM184B, REEP3, HNRNPR, CHKB, H3C8, HEXB, ASCC1, CASQ2, COX8A, RIF1, MBTPS2, ZNF280B, PCYT2, SLC2A3, PECAM1, TEAD1, ZFHX2, XPNPEP2, TMEM37,
SMAD7, PIK3R5, EEF1B2, PHC1, LBH, UPP1, CBFA2T2, TOP3B, FAM124B, GSN, ESRRB, SLC15A1, DUOXA1, MPDU1, RRAGD, SCYL1, SLC31A2, KRTAP13-1, DNAJB3P, RAB42, TMEM263, COBL, ARRDC2, CC2D1A, FTL,
TBC1D25, NUCKS1, UBB, PAQR7, TDH, SETD1B, IL17RB, GATA1, ZGPAT, PITPNM3, SIRT7, EHF, CELF3, LRRN2, ZNF219, OAZ3, KIT, MACROH2A2, HPGD, PPP2R2D, PPP1R21, OSBPL10, GJC1, PSORS1C2, ACSL1,
ZNFX1, ANO10, MTCL1, GPX4, RUNX1T1, DOK4, TMEM81, SPP1, APOE, POLR1H, CSAD, TSPYL1, SIX1, CDT1, CSPG5, CLDN1, ZC3H11A, TRIM60, THBS2, PAXIP1, MKRN1, VCF1, KIF21A, H4C6, PKD2,
TRIP12, RRN3, SHE, MFSD2B

Study: PMID:18555785
